Organism: Homo sapiens
Source: Harmonizome dataset HuGE Navigator Gene-Phenotype Associations
Set type: phenotype
Association: gene-phenotype associations by automated GWAS curation
Measurement: genetic association by text-mining

Genes (37):
- HFE (homeostatic iron regulator)
- ORC4 (origin recognition complex subunit 4)
- TNFRSF13B (TNF receptor superfamily member 13B)
- SERPINA1 (serpin family A member 1)
- NOD2 (nucleotide binding oligomerization domain containing 2)
- IL1B (interleukin 1 beta)
- STC1 (stanniocalcin 1)
- IL1A (interleukin 1 alpha)
- IL4 (interleukin 4)
- TNFSF13 (TNF superfamily member 13)
- HLA-A (major histocompatibility complex, class I, A)
- HLA-B (major histocompatibility complex, class I, B)
- ICOS (inducible T cell costimulator)
- HLA-DQB1 (major histocompatibility complex, class II, DQ beta 1)
- SH2D1A (SH2 domain containing 1A)
- TGFB1 (transforming growth factor beta 1)
- IL1RN (interleukin 1 receptor antagonist)
- CTLA4 (cytotoxic T-lymphocyte associated protein 4)
- IL2 (interleukin 2)
- ADAM7 (ADAM metallopeptidase domain 7)
- IL10 (interleukin 10)
- IFNG (interferon gamma)
- POU2AF1 (POU class 2 homeobox associating factor 1)
- TNFRSF13C (TNF receptor superfamily member 13C)
- IL6 (interleukin 6)
- FCGRT (Fc gamma receptor and transporter)
- IL1R1 (interleukin 1 receptor type 1)
- CARD11 (caspase recruitment domain family member 11)
- HLA-DQA1 (major histocompatibility complex, class II, DQ alpha 1)
- HLA-DRB1 (major histocompatibility complex, class II, DR beta 1)
- XIAP (X-linked inhibitor of apoptosis)
- MBL2 (mannose binding lectin 2)
- ADAMDEC1 (ADAM like decysin 1)
- CR2 (complement C3d receptor 2)
- ADAM28 (ADAM metallopeptidase domain 28)
- TLR9 (toll like receptor 9)
- IL12A (interleukin 12A)

Gene set: Common Variable Immunodeficiency
A hypogammaglobulinemia that is results in insufficient production of antibodies needed to respond to exposure of pathogens and is characterized by low Ig levels with phenotypically normal B cells that can proliferate but do not develop into Ig-producing cells. Patients with common variable immunodeficiency have marked reduction in serum levels of both immunoglobulin G (IgG) and immunoglobulin A (IgA); about half of these patients also have reduced immunoglobulin M (IgM). (Human Disease Ontology, DOID_12177)
